Relations of Homo sapiens FMNL3 in MSigDB transcription factor motif sets, through Pathway Commons

FMNL3 has its expression controlled by FOXO4; PAX4; RREB1; SOX5; SP1; TAL1; TCF3; TCF4; ZBTB18.